# neurogenesis

Organism: Dictyostelium discoideum
Source: Gene Ontology annotations
Aspect: biological process
Evidence codes: ISS sequence or structural similarity

Generation of cells within the nervous system.

Genes annotated directly (1):
- fsjA (rRNA -methyltransferase): involved in, ISS

Identifier: GO:0022008
Synonyms: nervous system cell generation
Parent terms: is a cell differentiation; part of nervous system development
